nuclear-transcribed mRNA poly(A) tail shortening (GO:0000289)
Mus musculus, miEAA, GO Annotations indirect mature

microRNAs (18):
- mmu-miR-3063-3p
- mmu-miR-362-5p
- mmu-miR-362-3p
- mmu-miR-186-5p
- mmu-miR-329-3p
- mmu-miR-149-5p
- mmu-miR-29a-3p
- mmu-miR-19b-3p
- mmu-miR-30e-5p
- mmu-miR-17-5p
- mmu-miR-3470a
- mmu-miR-758-3p
- mmu-miR-452-3p
- mmu-miR-324-3p
- mmu-miR-425-5p
- mmu-miR-124-3p
- mmu-miR-24-3p
- mmu-miR-340-5p
